calcified aorta
Mus musculus, Mouse Genome Informatics, Mammalian Phenotype annotations of single-gene genotypes

pathologic deposition of calcium salts in the aorta

Identifier: MP:0010522
Synonyms: aortic calcification
Parent terms: is a abnormal aorta morphology; is a calcified artery
Child terms with annotated genes: calcified thoracic aorta (1)

Genes whose perturbation gives this phenotype (7):
- Kl (klotho): Kl<kl>/Kl<kl> PMID:9363890; Kl<ecalc1>/Kl<ecalc1> PMID:25860694
- Fbn1 (fibrillin 1): Fbn1<tm2Rmz>/Fbn1<tm2Rmz> PMID:10097121
- Ank (progressive ankylosis): Ank<ank>/Ank<ank> PMID:15625282
- Mgp (matrix Gla protein): Mgp<tm1Kry>/Mgp<tm1Kry> PMID:9052783
- Lmna (lamin A): Lmna<tm1.1Otin>/Lmna<tm1.1Otin> PMID:23690466; Lmna<tm1.1Otin>/Lmna<+> PMID:23690466
- Galnt3 (polypeptide N-acetylgalactosaminyltransferase 3): Galnt3<tcal>/Galnt3<tcal> PMID:22912827
- Enpp1 (ectonucleotide pyrophosphatase/phosphodiesterase 1): Enpp1<ttw>/Enpp1<ttw> PMID:7344126; Enpp1<tm1Gdg>/Enpp1<tm1Gdg> PMID:15625282; Enpp1<m1Amgn>/Enpp1<m1Amgn> PMID:19419305; 2 more
